Organism: Saccharomyces cerevisiae S288C
Source: Gene Ontology annotations
Aspect: molecular function
Evidence codes: IBA biological aspect of ancestor; IDA direct assay; IEA electronic annotation; IGI genetic interaction; IMP mutant phenotype

Genes annotated directly (3):
- HEM25 (Hem25p): enables, IGI with SER1 PMID:26821380; IGI with YMC1 PMID:26821380; IMP PMID:26821380; IDA PMID:27476175; 5 more
- YMC1 (organic acid transporter): enables, IGI with HEM25 PMID:26821380; IBA
- YMC2 (organic acid transporter): enables, IBA

GO term: glycine transmembrane transporter activity
Enables the transfer of glycine from one side of a membrane to the other. Glycine is aminoethanoic acid.
Identifier: GO:0015187
Parent terms: is a neutral L-amino acid transmembrane transporter activity; is a carboxylic acid transmembrane transporter activity
